Organism: Macaca mulatta
Source: Gene Ontology annotations
Aspect: molecular function
Evidence codes: IEA electronic annotation

Genes annotated directly (1):
- L3HYPDH: enables, IEA

GO term: trans-L-3-hydroxyproline dehydratase activity
Catalysis of the reaction: trans-L-3-hydroxyproline = 1-pyrroline-2-carboxylate + H2O + H+.
Identifier: GO:0050346
Parent terms: is a hydro-lyase activity
